Disease: alveolar rhabdomyosarcoma
Species: Rattus norvegicus
Database: Alliance of Genome Resources disease annotations
Description: A form of RHABDOMYOSARCOMA occurring mainly in adolescents and young adults, affecting muscles of the extremities, trunk, orbital region, etc. It is extremely malignant, metastasizing widely at an early stage. Few cures have been achieved and the prognosis is poor. 'Alveolar' refers to its microscopic appearance simulating the cells of the respiratory alveolus. (Holland et al., Cancer Medicine, 3d ed, p2188)
Identifier: DOID:4051
Synonyms: alveolar childhood rhabdomyosarcoma; alveolar rhabdomyosarcomas; FOXO1-RELATED CONDITION; pediatric alveolar rhabdomyosarcoma; rhabdomyosarcoma 2; RMS2
Parent terms: is a rhabdomyosarcoma
Evidence codes: IEA electronic annotation

Associated genes (3):
- Foxo1 (forkhead box O1): implicated via orthology, IEA based on FOXO1 (Hsa)
- Pax3 (paired box 3): implicated via orthology, IEA based on PAX3 (Hsa)
- Pax7 (paired box 7): implicated via orthology, IEA based on PAX7 (Hsa)
